GO0007162 negative regulation of cell adhesion
Rattus norvegicus, miEAA, miRWalk GO mature

microRNAs (4):
- rno-miR-132-3p
- rno-miR-212-3p
- rno-miR-29b-3p
- rno-miR-335
